Organism: Homo sapiens
Source: COMPARTMENTS (Jensen lab), experiments channel; confidence from 1 to 5
Aspect: cellular component

Genes annotated directly: confidence 2, HPA (610):
AARS2 AASS ABCB7 ABCB8 ABHD11 ACAA2 ACADSB ACADVL ACO2 ACOT8 ACSS3 ADAM12 ADGB ADNP2 AFF4 AFG3L2 AGAP2 AGBL3 AK4 ALAS1 ALDH16A1 ALDH18A1 ALDH1B1 ALDH1L2 ALDH5A1
ALDH7A1 ALKBH4 AMBRA1 ANKRD34C ANKRD44 ANKRD52 APBB2 APOO APOOL ARGLU1 ARK2C ARL6IP4 ARMC1 ARNT2 ATAD1 ATP5F1A ATP5IF1 ATP5ME ATP5PD ATP5PF ATP5PO AURKAIP1 BAD BCAN BCKDK
BCL2L1 BDH1 BMP6 BNIP3L BRD8 BRPF3 BTN2A2 C14orf119 C18orf63 C1QBP C5orf63 C6orf118 CARD19 CARS2 CASP3 CASP9 CATSPER2 CCDC102B CCDC120 CCDC18 CCDC51 CCDC90B CCM2 CDC50A CDK5RAP3
CDK7 CHAC1 CHADL CHCHD1 CHCHD3 CHCHD6 CHMP2B CHRD CHRDL2 CIBAR1 CKAP2L CLPP CMC2 CMC4 CMPK2 COA3 COA4 COA5 COA6 COA7 COQ5 COQ8B COX14 COX16 COX17
COX4I1 COX5B COX6B1 COX6C COX7A2L CPOX CPT1A CREB3L4 CTNNBIP1 CTU2 CUEDC1 CYB5R1 CYC1 CYCS DAP3 DARS2 DBT DCAF5 DDB1 DDT DDX23 DDX49 DECR1 DEPTOR DHODH
DHRS3 DHRS7 DHTKD1 DHX30 DLAT DLD DLST DNAAF3 DNAJA3 DNASE1L2 DTYMK DUS3L DYNC2H1 EARS2 ECI2 EFNB2 EIF2A EIF4E2 EIF4EBP2 ELMOD3 ENY2 ERAL1 ERAP2 ETHE1 EVC2
EXD2 EXOSC8 FAHD1 FAM110B FAM162A FAM222A FAM32A FASTK FBXL12 FBXW5 FDX1 FDXR FEN1 FGFR1OP2 FGL1 FIRRM FIS1 FKBP8 FKBP9 FLOT2 FMNL3 FOXRED1 FRMD6 FUCA2 GABPB1
GADD45GIP1 GALNT18 GART GATB GCDH GFER GLCE GLOD5 GLRX5 GLT8D1 GLUL GNL3L GRK6 GRPEL1 GSK3A GSTP1 GTPBP3 GTPBP6 HADH HAL HCCS HCFC1 HDGFL2 HDHD5 HEATR1
HEATR6 HEXD HEYL HIBCH HOXB9 HRNR ICA1L ICOSLG ID3 IDH2 IDH3B IDH3G IDO1 IFI6 IFT27 IFT57 IL18R1 ILF3 IMMP2L IMPA1 IMPA2 INTS14 INTS6L INTU ISL1
ITPK1 IVD KBTBD7 KCNMB3 KCTD18 KIAA0930 KIF16B KIF20A KLC4 LACTB LETM1 LIN28B LMTK1 LONP1 LRP12 LRP2 LRP4 LRRC38 LRRC57 LRRK1 LYSMD2 MACIR MALSU1 MANBAL MAOB
MAPK11 MARCHF1 MAVS MBOAT1 MBTPS2 MCCC1 MCCC2 MCL1 MCM6 MCU ME2 MECR MEOX1 METTL4 MFSD12 MGME1 MGST1 MICOS10 MICU1 MIGA1 MIMS1 MIX23 MMAB MOGAT3 MORN1
MORN4 MPC1 MPP7 MPST MREG MRM1 MRM3 MRPL10 MRPL2 MRPL21 MRPL22 MRPL23 MRPL28 MRPL37 MRPL38 MRPL40 MRPL41 MRPL42 MRPL47 MRPL51 MRPL52 MRPL54 MRPL57 MRPL9 MRPS11
MRPS14 MRPS15 MRPS2 MRPS22 MRPS23 MRPS25 MRPS26 MRPS28 MRPS31 MRPS34 MRPS35 MRPS5 MRPS7 MRPS9 MT-ATP8 MT-CO1 MTARC1 MTCH2 MTERF3 MTFR1 MTFR1L MTIF2 MTIF3 MTPAP MTX1
MUL1 MXD1 MYBPC1 MYH10 MYO1C MYOM2 NACC2 NARS2 NCBP1 NDUFA12 NDUFA13 NDUFA8 NDUFAF4 NDUFAF8 NDUFB11 NDUFB4 NDUFB5 NDUFB6 NDUFB9 NDUFS1 NDUFS3 NDUFS4 NDUFS8 NEK9 NF1
NFKB1 NFKBID NGDN NIPSNAP2 NKTR NLGN2 NLN NME7 NNT NOA1 NOL7 NR3C1 NRP1 NT5DC3 NUP58 OCIAD1 ORC4 OSGEPL1 OTC OTULIN OXA1L OXCT1 P4HA1 PAF1 PAGE1
PAIP2B PARL PAXBP1 PC PCBP3 PCMTD2 PCYOX1L PDHB PDK2 PFKL PGD PHB1 PILRB PITRM1 PJVK PLEKHJ1 PLGRKT PLPP2 PMPCA PMPCB PNKD PNPLA3 PNPT1 POLD3 POLR1G
POLRMT PPA2 PPCS PPFIBP2 PPM1K PPP1R21 PRDX1 PRDX5 PRELID1 PRKAR2B PSMB3 PSTPIP2 PTCD3 PTGES2 PTPMT1 PTPRH PTRH2 PUF60 PUM1 PUS10 QDPR RAB1A RAD51 RAI1 RALGAPA1
RASSF8 RBFA RBM26 REXO2 RGS3 RICTOR RMDN3 RMND1 RNF10 RNF115 RNF138 RPLP2 RPS6KA6 RRP15 RTKN RTTN S100A10 SAMM50 SARDH SDC3 SDHA SDHAF3 SDHAF4 SDHB SDS
SERPINA5 SETD3 SFPQ SFXN2 SFXN3 SFXN5 SIAH1 SIRT5 SLC22A9 SLC25A13 SLC25A22 SLC25A24 SLC25A25 SLC25A26 SLC25A3 SLC25A31 SLC25A42 SLC35F2 SLC6A1 SLC6A14 SLIRP SLITRK3 SMARCA5 SMG9 SMIM14
SMPDL3A SMYD5 SNX19 SOX4 SPACA9 SPARC SPATA2L SPATA9 SPSB3 SPTLC2 SQOR SRBD1 SRP19 SS18L2 SSBP1 STEEP1 SUCLA2 SUCLG1 SUCLG2 SUV39H2 SYNJ2BP TACO1 TAOK3 TATDN3 TBC1D15
TBC1D16 TBC1D32 TBL2 TCF20 TCIRG1 TDRD5 TEFM TEX47 TGM1 THAP9 TIMCC TIMM10 TIMM13 TIMM17B TIMM44 TIMM50 TIMM8A TIMM9 TIMMDC1 TM9SF4 TMCO6 TMEM126B TMEM141 TMEM144 TMEM176A
TMEM18 TMEM70 TMLHE TNFRSF11A TNFRSF1A TNRC18 TOMM22 TOMM40 TOMM5 TOMM6 TOP1MT TRABD TRAF6 TRAM1L1 TRAPPC1 TRIM3 TRIM42 TRMT10C TRNT1 TRPT1 TSFM TSLIG2 TST TTC21B TTC24
TTC27 TTC3 TTC32 TTI1 TTLL1 TTLL4 TXNDC16 TYW2 UACA UBE2H UBE3C UFD1 UQCC2 UQCC5 UQCC6 UQCRC1 UQCRC2 UQCRFS1 UQCRQ USP54 UST VAMP8 VDAC2 VDAC3 VPS13A
VPS26C VPS35L VTA1 VWA5B1 WDR54 WNT7A WRNIP1 WSB1 XK XKR9 YIPF2 YKT6 YRDC ZC2HC1C ZCCHC24 ZDHHC20 ZKSCAN1 ZMAT2 ZMYM2 ZNF200 ZNF211 ZNF428 ZNF467 ZNF48 ZNF510
ZNF567 ZNF678 ZNF7 ZNF782 ZNF787 ZNF862 ZNF875 ZNFX1 ZSCAN20 ZZEF1

Genes annotated directly: confidence 1, HPA (157):
AAK1, ABCF2, ACADL, ACO1, ACSL1, ACSL4, ACSL5, AFAP1L1, AGK, ALKBH3, ANAPC13, ANGEL2, ANKRD13D, ANKRD37, ARG2, ATP5PB, ATP8B3, ATRNL1, BACE1, BCL2L13, BFSP1, BPHL, C2orf68, C5orf46, CA5B,
CAMTA2, CASP8, CBX6, CCDC15, CCDC83, CCNL1, CHCHD5, CMSS1, COA1, COQ3, COX10, CPNE3, CPT2, CREBL2, DAP, DCPS, DDX28, DHRS4L2, DIAPH2, DOK7, DRC8, DUSP14, ECHDC3, ELK3, ERV3-1,
EXOC3, FAM171B, FAM216A, FBXO21, FRAT2, GCAT, GDAP1, GNE, GPATCH8, GREB1, GREB1L, GSE1, HFE, HINT3, HIVEP1, HNRNPLL, IDNK, ITGB5, KCTD6, LAMB3, LIAS, LRIT3, LRRC8D, LTN1, MED7,
METTL15, MICOS13, MMUT, MPDU1, MPP2, MRPL1, MRPL58, MRPS10, MRPS16, MSI1, MTERF4, MTFR2, MTPN, MYH15, NDUFS2, NOL6, NPTN, NRDE2, NVL, OMA1, OPA1, OTUB1, OXSM, PALLD, PDHX,
PDP1, PGF, PHKG2, PIK3CA, PPOX, PTPN18, PUS1, RHOF, RPL7L1, RTKN2, RUNX1T1, SCO2, SCUBE2, SERAC1, SERPINB1, SHOX2, SIRT1, SIRT7, SLC1A3, SLC25A20, SLC25A36, SMYD2, SPATA7, SPMIP4, SYBU,
TCAF1, TET1, THNSL1, TIMM29, TMEM223, TMEM242, TMEM68, TMIGD1, TMPPE, TNNC1, TRAF4, TRIAP1, TSEN54, TSPO, TSPOAP1, TTC28, TXNRD2, UBE2F, UBE3B, ULK4, UPP2, UQCC3, USP48, WDR70, ZC3H8,
ZG16B, ZMIZ2, ZNF202, ZNF331, ZNF445, ZNF615, ZNF670

Genes annotated directly: confidence 3, HPA (36):
- HADHA (hydroxyacyl-CoA dehydrogenase trifunctional multienzyme complex subunit alpha)
- IDH3A (isocitrate dehydrogenase (NAD(+)) 3 catalytic subunit alpha)
- TOMM70 (translocase of outer mitochondrial membrane 70)
- HSPD1 (heat shock protein family D (Hsp60) member 1)
- CHCHD2 (coiled-coil-helix-coiled-coil-helix domain containing 2)
- DIABLO (diablo IAP-binding mitochondrial protein)
- OCIAD2 (OCIA domain containing 2)
- ETFB (electron transfer flavoprotein subunit beta)
- TOMM20 (translocase of outer mitochondrial membrane 20)
- ALDH6A1 (aldehyde dehydrogenase 6 family member A1)
- ARMC10 (armadillo repeat containing 10)
- TTC19 (tetratricopeptide repeat domain 19)
- MIPEP (mitochondrial intermediate peptidase)
- ECHS1 (enoyl-CoA hydratase, short chain 1)
- GSDMC (gasdermin C)
- HSDL2 (hydroxysteroid dehydrogenase like 2)
- IMMT (inner membrane mitochondrial protein)
- OGDH (oxoglutarate dehydrogenase)
- TFAM (transcription factor A, mitochondrial)
- ACADM (acyl-CoA dehydrogenase medium chain)
- COX20 (cytochrome c oxidase assembly factor COX20)
- HINT2 (histidine triad nucleotide binding protein 2)
- FH (fumarate hydratase)
- KGD4 (alpha-ketoglutarate dehydrogenase subunit 4)
- CLPX (caseinolytic mitochondrial matrix peptidase chaperone subunit X)
- IARS2 (isoleucyl-tRNA synthetase 2, mitochondrial)
- ATP5F1B (ATP synthase F1 subunit beta)
- AKAP1 (A-kinase anchoring protein 1)
- FASTKD4 (FASTK mitochondrial RNA regulator 4)
- TXN2 (thioredoxin 2)
- PHB2 (prohibitin 2)
- SHMT2 (serine hydroxymethyltransferase 2)
- ACAD9 (acyl-CoA dehydrogenase family member 9)
- NDUFV3 (NADH:ubiquinone oxidoreductase subunit V3)
- PLD5 (phospholipase D family member 5)
- SFXN1 (sideroflexin 1)

Genes annotated directly: confidence 5, HPA (5):
CS, GRSF1, TUFM, GTPBP8, PCK2

Genes annotated directly: confidence 4, HPA (9):
- MRPL45 (mitochondrial ribosomal protein L45)
- ACAT1 (acetyl-CoA acetyltransferase 1)
- HSPA9 (heat shock protein family A (Hsp70) member 9)
- LRPPRC (leucine rich pentatricopeptide repeat containing)
- TRAP1 (TNF receptor associated protein 1)
- ETFA (electron transfer flavoprotein subunit alpha)
- GRPEL2 (GrpE like 2, mitochondrial)
- MDH2 (malate dehydrogenase 2)
- NDUFAF2 (NADH:ubiquinone oxidoreductase complex assembly factor 2)

Term: mitochondrion
A semiautonomous, self replicating organelle that occurs in varying numbers, shapes, and sizes in the cytoplasm of virtually all eukaryotic cells. It is notably the site of tissue respiration.
Identifier: GO:0005739
Synonyms: mitochondria
Parent terms: is a intracellular membrane-bounded organelle; part of cytoplasm
